Organism: Aspergillus nidulans FGSC A4
Source: Gene Ontology annotations
Aspect: biological process
Evidence codes: IBA biological aspect of ancestor

Genes annotated directly (2):
- ANIA_01726 (thiamine pyrophosphate-dependent dehydrogenase E1 component subunit alpha): involved in, IBA
- ANIA_08559 (uncharacterized protein): involved in, IBA

Further genes annotated to more specific terms (16):
- ANIA_03239 (thermophilic desulfurizing enzyme family protein)
- ANIA_10665 (acyl-CoA carboxylase subunit beta)
- ANIA_06844 (mitochondrial 37S ribosomal mS47 domain-containing protein)
- ANIA_04323
- ANIA_05273 (protein hlyA)
- ANIA_07632 (bifunctional alcohol dehydrogenase/S-(hydroxymethyl)glutathione dehydrogenase)
- ANIA_04690 (3-methylcrotonyl-CoA carboxylase subunit mccA)
- ANIA_04688 (protein ivdA)
- ANIA_00593 (uncharacterized protein)
- ANIA_03591 (CoA-acylating methylmalonate-semialdehyde dehydrogenase)
- echA (enoyl-CoA hydratase echA)
- ANIA_04687 (protein mccB)
- ANIA_10797 (hydroxymethylglutaryl-CoA lyase)
- ANIA_09131 (hydroxymethylglutaryl-CoA lyase)
- ANIA_05957
- ANIA_07878 (uncharacterized protein)

GO term: branched-chain amino acid catabolic process
The chemical reactions and pathways resulting in the breakdown of amino acids containing a branched carbon skeleton, comprising isoleucine, leucine and valine.
Identifier: GO:0009083
Synonyms: branched chain family amino acid breakdown; branched chain family amino acid catabolic process; branched chain family amino acid catabolism; branched chain family amino acid degradation
Parent terms: is a amino acid catabolic process; is a branched-chain amino acid metabolic process; is a carboxylic acid catabolic process
Child terms with annotated genes: L-isoleucine catabolic process (4); L-leucine catabolic process (9); L-valine catabolic process (7)
